Gene list: Focal Junction Assembly
Species: Homo sapiens
Database: Enrichr library Elsevier Pathway Collection
Set type: genes taking part in a curated pathway
Resource: http://www.transgene.ru/disease-pathways/

Genes (30):
- DAB2 (DAB adaptor protein 2)
- FN1 (fibronectin 1)
- SRC (SRC proto-oncogene, non-receptor tyrosine kinase)
- TLN1 (talin 1)
- ACTN1 (actinin alpha 1)
- FBLIM1 (filamin binding LIM protein 1)
- DOCK1 (dedicator of cytokinesis 1)
- CAPN1 (calpain 1)
- TNS1 (tensin 1)
- ZYX (zyxin)
- PARVA (parvin alpha)
- FERMT2 (FERM domain containing kindlin 2)
- PTK2 (protein tyrosine kinase 2)
- PXN (paxillin)
- ELMO1 (engulfment and cell motility 1)
- VASP (vasodilator stimulated phosphoprotein)
- ILK (integrin linked kinase)
- ITGB1BP1 (integrin subunit beta 1 binding protein 1)
- VCL (vinculin)
- PIP5K1C (phosphatidylinositol-4-phosphate 5-kinase type 1 gamma)
- ITGB1 (integrin subunit beta 1)
- PTPN12 (protein tyrosine phosphatase non-receptor type 12)
- LASP1 (LIM and SH3 protein 1)
- VTN (vitronectin)
- DLC1 (DLC1 Rho GTPase activating protein)
- ITGB3 (integrin subunit beta 3)
- ITGAV (integrin subunit alpha V)
- ITGA5 (integrin subunit alpha 5)
- LIMS1 (LIM zinc finger domain containing 1)
- BCAR1 (BCAR1 scaffold protein, Cas family member)
